Relations of Homo sapiens SHISA6 in MSigDB transcription factor motif sets, through Pathway Commons

SHISA6 has its expression controlled by CEBPA; CREB1; E4F1; HIF1A; HSF1; KAT2B; MECOM; NFE2L1; NR3C1; SREBF1; TP53; ZEB1.